Gene set: Human papillomavirus 138 transforming protein (gene: E7)
Species: Homo sapiens
Database: Enrichr library Virus-Host PPI P-HIPSTer 2020
Set type: human proteins that interact, or are predicted to interact, with a virus or viral protein
Resource: http://phipster.org/

Genes (33):
YWHAE VARS1 STAT1 TARS1 GRB2 VCAM1 EGFR PCBP2 YWHAB YWHAZ UBC ESR1 STAT3 SUMO2 RAD23B HNRNPK SUMO1 YWHAG BRCA1 UBD SMAD3 YWHAQ SQSTM1 ELAVL1 CSNK2A1
SRC DPPA5 RPS20 YWHAH SFN MSN FN1 EZR
